# platelet-derived growth factor receptor-beta signaling pathway

Organism: Rattus norvegicus
Source: Gene Ontology annotations
Aspect: biological process
Evidence codes: IBA biological aspect of ancestor; IEA electronic annotation; IMP mutant phenotype; ISO sequence orthology

The series of molecular signals initiated by the binding of a ligand to a beta-type platelet-derived growth factor receptor (PDGFbeta) on the surface of a signal-receiving cell, and ending with the regulation of a downstream cellular process, e.g. transcription.

Genes annotated directly (5):
- Ptpn1 (protein tyrosine phosphatase, non-receptor type 1): involved in, IEA; ISO
- Pdgfrb (platelet derived growth factor receptor beta): involved in, ISO
- Clasp2 (cytoplasmic linker associated protein 2): involved in, ISO
- Lox (lysyl oxidase): acts upstream of or within, IMP PMID:18586678; ISO | involved in, IBA
- Abl1 (ABL proto-oncogene 1, non-receptor tyrosine kinase): involved in, IEA; ISO

Further genes annotated to more specific terms (2):
- Pdgfb (platelet derived growth factor subunit B)
- Pdgfa (platelet derived growth factor subunit A)

Identifier: GO:0035791
Synonyms: betaPDGF receptor signaling pathway; PDGF receptor-beta signaling pathway; PDGFR-beta signaling pathway; platelet-derived growth factor receptor-beta signalling pathway
Parent terms: is a platelet-derived growth factor receptor signaling pathway
Child terms with annotated genes: regulation of metanephric mesenchymal cell migration by platelet-derived growth factor receptor-beta signaling pathway (3)
